TC2N (Homo sapiens): relations recorded in MSigDB transcription factor motif sets

TC2N has its expression controlled by HAND1; TAL1; TCF3.